# Betazole Action Pathway

Organism: Rattus norvegicus
Source: PathWhiz, Enrichment Map gene sets
Note: members projected from human orthologs

Genes (9):
Atp4a, Atp4b, Ca1, Cckbr, Chrm3, Clic2, Gast, Sst, Sstr4

Identifier: PW000713
